Organism: Mus musculus
Source: Alliance of Genome Resources disease annotations
Evidence codes: IEA electronic annotation

Associated genes (1):
- Kiss1r (KISS1 receptor): implicated via orthology, IEA based on KISS1R (Hsa)

Disease: central precocious puberty 1
A central precocious puberty that has material basis in heterozygous mutation in the KISS1R gene on chromosome 19p13.
Identifier: DOID:0112310
Synonyms: CPPB1
Parent terms: is a autosomal dominant disease; is a central precocious puberty
